# macromolecule biosynthetic process (GO:0009059)

Organism: Homo sapiens
Source: miEAA, GO Annotations indirect mature

microRNAs (96):
- hsa-let-7a-5p
- hsa-let-7b-5p
- hsa-let-7c-5p
- hsa-let-7d-5p
- hsa-let-7e-5p
- hsa-let-7f-5p
- hsa-let-7g-5p
- hsa-let-7i-5p
- hsa-miR-1-3p
- hsa-miR-101-3p
- hsa-miR-106a-5p
- hsa-miR-106b-5p
- hsa-miR-1229-3p
- hsa-miR-1260b
- hsa-miR-151a-5p
- hsa-miR-155-5p
- hsa-miR-16-5p
- hsa-miR-17-5p
- hsa-miR-186-5p
- hsa-miR-1915-3p
- hsa-miR-194-5p
- hsa-miR-196a-3p
- hsa-miR-20a-5p
- hsa-miR-20b-5p
- hsa-miR-218-5p
- hsa-miR-25-3p
- hsa-miR-26a-5p
- hsa-miR-26b-5p
- hsa-miR-28-3p
- hsa-miR-3126-5p
- hsa-miR-3150b-3p
- hsa-miR-3161
- hsa-miR-3189-5p
- hsa-miR-320a-3p
- hsa-miR-331-3p
- hsa-miR-335-5p
- hsa-miR-34a-5p
- hsa-miR-3658
- hsa-miR-3686
- hsa-miR-3927-3p
- hsa-miR-411-5p
- hsa-miR-421
- hsa-miR-424-5p
- hsa-miR-4275
- hsa-miR-4438
- hsa-miR-4445-3p
- hsa-miR-4458
- hsa-miR-4467
- hsa-miR-4500
- hsa-miR-455-3p
- hsa-miR-4650-3p
- hsa-miR-4652-3p
- hsa-miR-4668-3p
- hsa-miR-4716-3p
- hsa-miR-4723-5p
- hsa-miR-4742-5p
- hsa-miR-4743-3p
- hsa-miR-4758-3p
- hsa-miR-4784
- hsa-miR-484
- hsa-miR-519d-3p
- hsa-miR-520c-3p
- hsa-miR-520g-5p
- hsa-miR-548al
- hsa-miR-562
- hsa-miR-5680
- hsa-miR-5698
- hsa-miR-5699-5p
- hsa-miR-582-5p
- hsa-miR-585-5p
- hsa-miR-599
- hsa-miR-615-3p
- hsa-miR-6504-3p
- hsa-miR-6507-5p
- hsa-miR-6764-5p
- hsa-miR-6765-3p
- hsa-miR-6770-3p
- hsa-miR-6794-5p
- hsa-miR-6798-5p
- hsa-miR-6825-5p
- hsa-miR-6831-5p
- hsa-miR-6870-5p
- hsa-miR-6873-5p
- hsa-miR-6875-5p
- hsa-miR-7106-5p
- hsa-miR-7109-5p
- hsa-miR-7111-5p
- hsa-miR-7151-3p
- hsa-miR-744-5p
- hsa-miR-765
- hsa-miR-7845-5p
- hsa-miR-885-5p
- hsa-miR-92a-3p
- hsa-miR-93-5p
- hsa-miR-96-5p
- hsa-miR-98-5p
